Relations of Homo sapiens DLG5 in MSigDB transcription factor motif sets, through Pathway Commons

DLG5 has its expression controlled by FOXN1; NR3C1.